Relations of Homo sapiens KCNS2 in curated interaction databases, through Pathway Commons

KCNS2 interacts with CYSRT1 (IntAct/BioGRID) [PMID 32296183]; FATE1 (IntAct/BioGRID) [PMID 25416956, 32296183]; NBPF19 (BioGRID) [PMID 32296183]; NOTCH2NLA (BioGRID) [PMID 32296183]; NOTCH2NLC (IntAct) [PMID 32296183]; RNF123 (BioGRID) [PMID 29676528].